GO term: epiboly involved in gastrulation with mouth forming second
Species: Macaca mulatta
Database: Gene Ontology annotations
Description: The expansion of one cell sheet over other cells involved in deuterostomic gastrulation.
Identifier: GO:0055113
Parent terms: is a embryonic morphogenesis; is a epiboly; part of gastrulation with mouth forming second
Aspect: biological process
Evidence codes: IEA electronic annotation

Genes annotated directly (1):
- MEGF8 (multiple EGF like domains 8): involved in, IEA
